# ZNF333 (zinc finger protein 333)

Organism: Homo sapiens
Source: ChEA3, ARCHS4 co-expression library
Content: the 300 genes whose expression follows the factor's most closely across public RNA-seq samples

Co-expressed genes (300):
ADAM20P3, CTSL3P, TRIM64EP, OR8D1, SALL4P5, TGM6, PCDHB1, ZNF688, L2HGDH, SNX32, PGBD4, HNRNPA1P54, POLRMTP1, MTHFD2P1, SPATA4, TRIM72, SHOX, PKMP1, JAKMIP2, SPATA17, RBM22P2, HMGN1P14, CNR2, OR9I2P, CCDC122,
SAA3P, ZNF26, SUZ12P1, BCDIN3D, CA5A, PDE11A, ZBTB8B, GDPGP1, SLC60A2P1, BTBD7P1, WTIP, CDKL1, SLC25A45, CACNA1A, ZNF66, CFAP69, ACOT11, SULT1A1, RPS3AP46, ALG14, MYO3B, AFMID, EEF1A1P32, TTC7B, PDZD7,
CEP43, RHD, PTGR3, FAM221A, PCNX2, ZNF320, SHISA9, LRRC37A, GPR85, ASB3, P2RX2, SCLY, SCUBE1, FAM228B, MARVELD2, TMEM212, ZSWIM1, CCDC125, PPIAL4G, ZNF844, HTN1, SNTG2, SFI1, DCUN1D3, TSLIG3C,
MOGAT3, KIR3DX1, ZNF891, PDGFA, CPEB1, NPFFR1, TFAP4, OLA1P3, INTU, TRIM41, AP4S1, GSTO2, ZNF70, PCDHA4, MCF2L2, REXO1L1P, GPLD1, GADL1, ZNF793, NOG, ZNF670-ZNF695, PTGIR, PPARA, MYLK3, INO80C,
MORN3, VRK3, TMEM68, SLC14A2, TCF23, LDHAL6CP, CCDC169, CLN5, ZBTB8A, GPR35, PKD1L2, MARCKSL1P2, TCAF2, ZNF414, APOOL, ADAM32, RPS6KA6, FRK, TLCD2, USP8, DPP6, LPIN3, WDPCP, ABCA9, ZNF557,
ADAMTSL3, AKR1B15, FBXO15, ZDHHC15, ASPA, ZNF713, PPIL6, HELB, RPAP2, GTF2IRD2, U2AF2, HTRA4, GANAB, SPATA6L, METTL21A, RILPL1, C5AR2, ZNF774, EFR3B, RPGRIP1, NEK8, LRTM1, TTC39C, ABHD18, STPG1,
LYPD4, KLLN, ELOCP4, NMTRS-TGA3-1, IGHD1-1, IGHD1-14, IGHD1-20, IGHD1-26, IGHD1-7, IGHD1OR15-1A, IGHD1OR15-1B, IGHD2-21, IGHD4-11, IGHD4-17, IGHD4-23, IGHD4-4, IGHD4OR15-4A, IGHD4OR15-4B, IGHD5-12, IGHD5-18, IGHD5-24, IGHD5-5, IGHD5OR15-5A, IGHD5OR15-5B, IGHD6-13,
IGHD6-19, IGHD6-25, IGHD6-6, IGHD7-27, IGHVIII-22-2, TRBD1, TRDD1, TRDD2, TRDD3, TRIM60P10Y, CCDC30, GALR1, RAB12, TRIM73, IGHD3OR15-3A, IGHD3OR15-3B, TSPY21P, TSPY16P, ELOCP13, KRTAP5-14P, ZNF471, OR7D2, MTND3P3, MTO1, YWHAEP2,
RPS6KA5, CFAP92, GALR3, MYO15A, TPH2, FSIP2, HDGF, EMX2, GRAMD4P3, RNASEH2B, NPM1P22, LRRC74B, HCAR1, BCAS4, KCNV1, PLA2G4C, DELEC1, ELOCP9, WHAMMP3, MIXL1, IGHD2OR15-2A, IGHD2OR15-2B, ERCC4, SLFN12L, TIGD1,
ANKS4B, CA5B, RAD23B, KIF6, TNFSF13B, ZNF562, PPP5D1P, EIF4G1, FAM124A, TRAPPC3L, NUGGC, CDY8P, NEGR1, BCRP2, ZNF37BP, CYSLTR1, DMAC2L, ZBTB20, NIFKP4, TOGARAM2, PATE4, MTND3P20, NXNL2, TRIM64FP, ODF2L,
TMEM182, RAD52, LRRC57, ZNF519, LRRC59, KIAA1328, MARVELD3, IGFL4, NEUROD2, ATXN3, ZNF506, PLD5, TCEANC2, TRAF7, EFCAB12, TEX9, PXMP4, SLITRK5, FGF13, NACC1, MPV17L, ZNF665, PRPF19, HINFP, ATP9B,
MIPOL1, PIAS2, CCDC144A, ELOCP10, ELOCP34, NFE2L1, MRPS17P1, ZNF383, KCNJ15, FGF8, SENP5, SENP7, ASTN2, ZSCAN30, CYB5R5, HDLBP, CYB5R4, CATSPERG, APH1A, XPNPEP3, ZNF527, LIPH, AP1M1, HNRNPA1P40, RPSAP48
